Phenotype: resistance to chemicals: increased (sorbic acid)
Species: Candida albicans SC5314
Database: Candida Genome Database phenotype annotations
Parent terms: is a resistance to chemicals: increased

Genes whose perturbation gives this phenotype (1):
- WAR1 (War1p): overexpression, heterozygous diploid, classical genetics PMID:16544288
